Organism: Danio rerio
Source: Alliance of Genome Resources disease annotations
Evidence codes: IEA electronic annotation

Associated genes (1):
- hgd (homogentisate 1,2-dioxygenase): implicated via orthology, IEA based on HGD (Hsa), Hgd (Dme), Hgd (Mmu)

Disease: alkaptonuria
An amino acid metabolic disorder that involves phenylalanine and tyrosine metabolism with the accumulation of homogentisic acid, a toxic tyrosine byproduct.
Identifier: DOID:9270
Synonyms: AKU; Alcaptonuria; Alcaptonurias; HGD-RELATED CONDITION; homogentisate 1,2-dioxygenase deficiency; Homogentisic Acid Oxidase Deficiency
Parent terms: is a amino acid metabolic disorder
